# PMC7586430 F3

Organism: Homo sapiens
Source: Enrichr library PFOCR Pathways 2023
Set type: genes read from a pathway figure of a published paper
Resource: https://pfocr.wikipathways.org/

Genes (10):
BMP2, RUNX2, SMAD3, SMAD4, SMURF1, SMURF2, TGFB1, TGFB2, TGFBR3, WWP2

Study: PMC7586430
